# Smooth muscle cells in Muscle

Organism: Homo sapiens
Source: Enrichr library Descartes Cell Types and Tissue 2021
Set type: marker genes of a cell type
Resource: https://descartes.brotmanbaty.org/bbi/human-gene-expression-during-development/

Genes (99):
ITGA11 KIAA1549L GPR20 FAM162B PLN ABCC9 SLIT3 HDAC1P1 NMUR2 CCN4 ANGPT2 RGS5 RRAD COXFA4L2 TAGLN ANKRD20A11P ACTA2-AS1 ENPEP RN7SL689P NRIP2 RCAN2 WDR72 TEX41 SLC7A11 COL4A2-AS1
SULT1E1 ADRA2B MAPT EEF1DP3 LINC00702 NKD2 RERG PDGFRB TMEM196 FBXL8 SLC38A11 KCNA5 DAAM2 GPC6 JAZF1-AS1 SNX31 EDNRA CABP1 LINC00562 SLC6A1 OR51E1 SUSD2 HORMAD1 S1PR3 FOXS1
PDE1B PIERCE2 MIR145 RAB3B P2RX3 OR51E2 FHL5 TRPC4 PLCL1 GUCY1A2 LEFTY2 AOC3 GPR176 BMP5 KCNAB1 ADCY5 ADORA2B RBPMS2 RAB17 CORIN B4GALNT1 MYH11 LINGO1 STEAP4 RNF43
COX4I2 TMC4 ENTPD3 RSU1P3 CCDC3 SEMA5B TMEM151B LAMC3 CACNA1C-IT3 TOMM20L CLXN ACTA2 ANO1 PAWR RASL10B TMEM74B ADRA1D CARMN ACTG2 DLGAP1-AS5 FRK CACNA1C STMN4 RASL12
